serine-type endopeptidase complex
Homo sapiens, Gene Ontology annotations

A protein complex which is capable of serine-type endopeptidase activity.

Identifier: GO:1905370
Parent terms: is a serine-type peptidase complex; is a endopeptidase complex
Child terms with annotated genes: signal peptidase complex (6); mitochondrial inner membrane peptidase complex (2)
Aspect: cellular component
Evidence codes: IDA direct assay; IEA electronic annotation; IMP mutant phenotype; IPI physical interaction; NAS non-traceable author statement

Genes annotated directly (27):
- C3 (complement C3): part of, IPI PMID:28671664
- CFH (complement factor H): part of, IPI PMID:28671664
- CFI (complement factor I): part of, IPI PMID:21768352; IPI PMID:28671664
- COLEC10 (collectin subfamily member 10): part of, NAS PMID:24174618
- COLEC11 (collectin subfamily member 11): part of, NAS PMID:24174618
- F10 (coagulation factor X): part of, NAS PMID:12524220; IPI PMID:21345673
- F11 (coagulation factor XI): part of, IPI PMID:31932224
- F12 (coagulation factor XII): part of, NAS PMID:18725990
- F2 (coagulation factor II, thrombin): part of, IPI PMID:14691232; IPI PMID:22457833
- F3 (coagulation factor III, tissue factor): part of, IPI PMID:18640965
- F5 (coagulation factor V): part of, NAS PMID:12524220
- F7 (coagulation factor VII): part of, IPI PMID:18640965
- F8 (coagulation factor VIII): part of, NAS PMID:12524220
- F9 (coagulation factor IX): part of, NAS PMID:12524220
- FCN1 (ficolin 1): part of, IDA PMID:16116205
- FCN2 (ficolin 2): part of, IDA PMID:10679061
- FCN3 (ficolin 3): part of, IDA PMID:11907111
- HTRA2 (HtrA serine peptidase 2): part of, IMP PMID:11967569
- KLKB1 (kallikrein B1): part of, NAS PMID:16199530
- MASP1 (MBL associated serine protease 1): part of, IDA PMID:10679061; IDA PMID:11907111; IDA PMID:16116205; NAS PMID:24174618; 1 more
- MASP2 (MBL associated serine protease 2): part of, IDA PMID:10679061; IDA PMID:11907111; IDA PMID:16116205; NAS PMID:24174618; 1 more
- MBL2 (mannose binding lectin 2): part of, IPI PMID:25579818
- PLAU (plasminogen activator, urokinase): part of, IPI PMID:22285761; IEA
- PLAUR (plasminogen activator, urokinase receptor): part of, IPI PMID:22285761; IEA
- PROC (protein C, inactivator of coagulation factors Va and VIIIa): part of, IPI PMID:12029084
- SEC11B (SEC11 homolog B, signal peptidase complex subunit (pseudogene)): part of, IEA
- THBD (thrombomodulin): part of, IPI PMID:14691232

Further genes annotated to more specific terms (7):
IMMP1L, IMMP2L, SEC11A, SEC11C, SPCS1, SPCS2, SPCS3
